# glutaric acidemia I

Organism: Xenopus tropicalis
Source: Alliance of Genome Resources disease annotations
Evidence codes: IEA electronic annotation

An organic acidemia characterized by impaired lysine, hydroxylysine, and tryptophan metabolism, increased urinary excretion of glutaric acid, and accumulation of 3-hydroxyglutaric and glutaric acid, resulting in striatal injury and a severe dystonic dyskinetic movement disorder that has material basis in homozygous or compound heterozygous mutation in the GCDH gene on chromosome 19p13.

Associated genes (1):
- gcdh (glutaryl-CoA dehydrogenase): implicated via orthology, IEA based on GCDH (Hsa), Gcdh (Mmu)

Identifier: DOID:0111254
Synonyms: GA1; GA I; glutaric academia type 1; glutaric acidemia 1; glutaric acidemia type 1; Glutaric Acidemia Type I
Parent terms: is a autosomal recessive disease; is a organic acidemia; is a Metabolic Brain Diseases; is a Glutaric Aciduria
